GO term: regulation of AMPA receptor activity
Species: Xenopus tropicalis
Database: Gene Ontology annotations
Description: Any process that modulates the frequency, rate or extent of AMPA selective glutamate receptor activity.
Identifier: GO:2000311
Synonyms: regulation of alpha-amino-3-hydroxy-5-methyl-4-isoxazole propionate selective glutamate receptor activity
Parent terms: is a regulation of transmembrane transporter activity; is a regulation of neurotransmitter receptor activity
Aspect: biological process
Evidence codes: IBA biological aspect of ancestor

Genes annotated directly (1):
- prrt1 (proline rich transmembrane protein 1): involved in, IBA
